Organism: Homo sapiens
Source: Enrichr library GWAS Catalog 2025
Set type: genes mapped to variants associated with a trait
Resource: https://www.ebi.ac.uk/gwas

Genes (17):
CHRNB4 ZNF622 SORCS2 NUAK1 DLG2 NELL1 CAAP1 DST ARHGEF3 BTBD9 SALL3 TOP3B FGF20 ZNF831 ACOXL MSH4 ASB17

Gene set: ATTENTION FUNCTION IN ATTENTION DEFICIT HYPERACTIVE DISORDER
